HP_FOOT_ACROOSTEOLYSIS
Homo sapiens, MSigDB 2026.2.Hs, Human Phenotype Ontology

Foot acroosteolysis

Exact source: HP:0001842

Members (9):
SCN9A, NOTCH2, CTSC, ZMPSTE24, COL3A1, RETREG1, WNK1, KIF1A, LMNA
